Kinase: CHEK1 (checkpoint kinase 1)
Organism: Homo sapiens
Source: KEA3, PhosphoSitePlus 2021 library
Content: substrates from PhosphoSitePlus

Substrates (144):
ADD1, ADD2, ADD3, ANKRD12, ARHGEF2, AURKB, BAZ1A, BLM, BUD13, CAAP1, CAMSAP2, CCDC6, CDC25A, CDC25B, CDC25C, CDK1, CDK13, CEP170B, CHD7, CHEK1, CHTOP, CLK3, CLSPN, CSNK2B, CTR9,
CTTN, CWC25, DDX19A, DDX19B, DDX24, DRG2, E2F3, E2F6, EBNA1BP2, EML3, EPRS1, ERRFI1, EXO1, FANCD2, FANCE, FEN1, FYTTD1, GOLGA4, GTF3C1, H3-3A, H3C1, HCK, HDLBP, HIVEP1, HNRNPA2B1,
HNRNPM, IDI1, INF2, ING1, KIFC1, KPNA1, KPNA2, LAMC1, LATS2, LIG1, LMNA, LMO7, MAD2L1, MAP2K1, MAP2K2, MAP4, MAPT, MATR3, MCM3, MCM5, MDC1, MDM4, MED1, MINK1, MKI67,
MYBBP1A, MYCBP2, NCBP3, NEK11, NFKB1, NHS, NUP153, OGT, OSBPL11, PHF2, PHF8, PLRG1, POLDIP3, POP4, PPME1, PPP2R5D, PROSER2, PRPF3, PRR5, PRRC2B, PRRC2C, RACGAP1, RALY, RANBP2, RASSF1,
RAVER1, RB1, RBM14, RBM26, RBM42, RELA, RIF1, RPL13, RPL19, RRP12, SCAF11, SENP2, SEPTIN7, SETMAR, SIN3A, SLTM, SNCB, SPEN, SRC, SRRM2, SSBP1, STK4, SYK, TBC1D4, TFDP1,
TICRR, TLK1, TLK2, TNK1, TP53, TP53BP1, TP73, TRIM28, TRIP12, UIMC1, WIZ, XRCC6, YBX1, YBX2, YBX3, ZBTB11, ZC3HC1, ZNF395, ZNF638
